Organism: Homo sapiens
Source: Enrichr library Tabula Sapiens
Set type: marker genes of a cell type
Resource: https://tabula-sapiens-portal.ds.czbiohub.org/

Genes (100):
- RPS27A (ribosomal protein S27a)
- MT-CO3 (mitochondrially encoded cytochrome c oxidase III)
- RPL18A (ribosomal protein L18a)
- RPS3 (ribosomal protein S3)
- RPS15A (ribosomal protein S15a)
- RPL19 (ribosomal protein L19)
- NACA (nascent polypeptide associated complex subunit alpha)
- RPS21 (ribosomal protein S21)
- EEF1A1 (eukaryotic translation elongation factor 1 alpha 1)
- MT-ATP6 (mitochondrially encoded ATP synthase 6)
- RPL39 (ribosomal protein L39)
- TMSB4X (thymosin beta 4 X-linked)
- RPS27 (ribosomal protein S27)
- RPL29 (ribosomal protein L29)
- RPS18 (ribosomal protein S18)
- FTL (ferritin light chain)
- RPS6 (ribosomal protein S6)
- MT-ND2 (mitochondrially encoded NADH dehydrogenase 2)
- RPS23 (ribosomal protein S23)
- VIM (vimentin)
- RPLP2 (ribosomal protein lateral stalk subunit P2)
- RPS14 (ribosomal protein S14)
- RPL41 (ribosomal protein L41)
- MT-CYB (mitochondrially encoded cytochrome b)
- MT-ND5 (mitochondrially encoded NADH dehydrogenase 5)
- OAZ1 (ornithine decarboxylase antizyme 1)
- RPS24 (ribosomal protein S24)
- RPS13 (ribosomal protein S13)
- RPL35A (ribosomal protein L35a)
- RPL15 (ribosomal protein L15)
- RPL34 (ribosomal protein L34)
- RPLP1 (ribosomal protein lateral stalk subunit P1)
- MT-ND4 (mitochondrially encoded NADH dehydrogenase 4)
- RPL5 (ribosomal protein L5)
- RPS19 (ribosomal protein S19)
- MT-ND3 (mitochondrially encoded NADH dehydrogenase 3)
- FOS (Fos proto-oncogene, AP-1 transcription factor subunit)
- RPL12 (ribosomal protein L12)
- MT-CO2 (mitochondrially encoded cytochrome c oxidase II)
- TMSB10 (thymosin beta 10)
- S100A6 (S100 calcium binding protein A6)
- RPL37A (ribosomal protein L37a)
- RPL23A (ribosomal protein L23a)
- RPL6 (ribosomal protein L6)
- FTH1 (ferritin heavy chain 1)
- RPL11 (ribosomal protein L11)
- EIF1 (eukaryotic translation initiation factor 1)
- RPL30 (ribosomal protein L30)
- RPS5 (ribosomal protein S5)
- RPSA (ribosomal protein SA)
- RPL8 (ribosomal protein L8)
- RPL26 (ribosomal protein L26)
- RPL18 (ribosomal protein L18)
- RPS29 (ribosomal protein S29)
- BTG1 (BTG anti-proliferation factor 1)
- S100A9 (S100 calcium binding protein A9)
- S100A8 (S100 calcium binding protein A8)
- RPS7 (ribosomal protein S7)
- RPS20 (ribosomal protein S20)
- HBA2 (hemoglobin subunit alpha 2)
- RPS4X (ribosomal protein S4 X-linked)
- RPL3 (ribosomal protein L3)
- TXNIP (thioredoxin interacting protein)
- RPS9 (ribosomal protein S9)
- RPL9 (ribosomal protein L9)
- GAPDH (glyceraldehyde-3-phosphate dehydrogenase)
- SH3BGRL3 (SH3 domain binding glutamate rich protein like 3)
- RPS25 (ribosomal protein S25)
- RPL10A (ribosomal protein L10a)
- RPS2 (ribosomal protein S2)
- B2M (beta-2-microglobulin)
- RPL21 (ribosomal protein L21)
- RPS8 (ribosomal protein S8)
- CST3 (cystatin C)
- S100A4 (S100 calcium binding protein A4)
- RPS16 (ribosomal protein S16)
- RACK1 (receptor for activated C kinase 1)
- RPL7A (ribosomal protein L7a)
- RPL14 (ribosomal protein L14)
- FAU (FAU ubiquitin like and ribosomal protein S30 fusion)
- VCAN (versican)
- RPS11 (ribosomal protein S11)
- RPL36 (ribosomal protein L36)
- RPS15 (ribosomal protein S15)
- RPL27A (ribosomal protein L27a)
- RPL32 (ribosomal protein L32)
- CTSS (cathepsin S)
- HLA-A (major histocompatibility complex, class I, A)
- PTMA (prothymosin alpha)
- RPS28 (ribosomal protein S28)
- LYZ (lysozyme)
- RPL13A (ribosomal protein L13a)
- MT-CO1 (mitochondrially encoded cytochrome c oxidase I)
- H3-3B (H3.3 histone B)
- TPT1 (tumor protein, translationally-controlled 1)
- MT-ND1 (mitochondrially encoded NADH dehydrogenase 1)
- RPL37 (ribosomal protein L37)
- RPL28 (ribosomal protein L28)
- UBA52 (ubiquitin A-52 residue ribosomal protein fusion product 1)
- RPS3A (ribosomal protein S3A)

Gene set: Blood-t Cell
